GO term: all-trans-retinol dehydrogenase (NAD+) activity
Species: Canis lupus familiaris
Database: Gene Ontology annotations
Description: Catalysis of the reaction: all-trans-retinol--[retinol-binding protein] + NAD+ = all-trans-retinal--[retinol-binding protein] + H+ + NADH. Recognizes the substrate both in free form and when bound to cellular-retinol-binding-protein (CRBP1), but has higher affinity for the bound form.
Identifier: GO:0004745
Parent terms: is a alcohol dehydrogenase (NAD+) activity
Aspect: molecular function
Evidence codes: IBA biological aspect of ancestor; IEA electronic annotation

Genes annotated directly: enables, IBA; IEA (9):
- SDR16C5 (short chain dehydrogenase/reductase family 16C member 5)
- SDR9C7 (short chain dehydrogenase/reductase family 9C member 7)
- DHRS3 (dehydrogenase/reductase 3)
- LOC100856533 (alcohol dehydrogenase E chain)
- DHRS9 (dehydrogenase/reductase 9)
- LOC100856515 (alcohol dehydrogenase 1-like)
- RDH8 (retinol dehydrogenase 8)
- RDH5 (retinol dehydrogenase 5)
- HSD17B6 (hydroxysteroid 17-beta dehydrogenase 6)

Genes annotated directly: enables, IEA (4):
- DHRS7C (dehydrogenase/reductase 7C)
- ADH4 (alcohol dehydrogenase 4 (class II), pi polypeptide)
- RDH10 (retinol dehydrogenase 10)
- RDH12 (retinol dehydrogenase 12)
